Organism: Drosophila melanogaster
Source: Gene Ontology annotations
Aspect: molecular function
Evidence codes: ISS sequence or structural similarity

Genes annotated directly (1):
- Plod: enables, ISS

GO term: procollagen glucosyltransferase activity
Catalysis of the reaction: UDP-glucose + 5-(D-galactosyloxy)-L-lysine-procollagen = UDP + 1,2-D-glucosyl-5-D-(galactosyloxy)-L-lysine-procollagen.
Identifier: GO:0033823
Parent terms: is a glucosyltransferase activity; is a catalytic activity, acting on a protein
